Organism: Homo sapiens
Source: Probes & Drugs

Targets (82):
- AAK1 (AP2 associated kinase 1): inhibitor; biochemical pActivity 6.1
- ACAD11 (acyl-CoA dehydrogenase family member 11): inhibitor; biochemical pActivity 6.84
- ADCK1 (aarF domain containing kinase 1): inhibitor; biochemical pActivity 6.35
- AURKB (aurora kinase B): inhibitor; biochemical pActivity 5.82
- BMP2K (BMP2 inducible kinase): inhibitor; biochemical pActivity 6.72
- BMPR2 (bone morphogenetic protein receptor type 2): inhibitor; biochemical pActivity 7.16
- CDC42BPB (CDC42 binding protein kinase beta): inhibitor; biochemical pActivity 5.86
- CDC7 (cell division cycle 7): inhibitor; biochemical pActivity 7.24
- CDK10 (cyclin dependent kinase 10): inhibitor; biochemical pActivity 6.14
- CDK16 (cyclin dependent kinase 16): inhibitor; biochemical pActivity 6.21
- CDK17 (cyclin dependent kinase 17): inhibitor; biochemical pActivity 6.01
- CDK2 (cyclin dependent kinase 2): inhibitor; biochemical pActivity 6.4
- CDK5 (cyclin dependent kinase 5): inhibitor; biochemical pActivity 6.24
- CHEK1 (checkpoint kinase 1): inhibitor; biochemical pActivity 6.17
- CLK4 (CDC like kinase 4): inhibitor; biochemical pActivity 5.76
- CSNK1A1 (casein kinase 1 alpha 1): inhibitor; biochemical pActivity 6.48
- CSNK1D (casein kinase 1 delta): inhibitor; biochemical pActivity 5.97
- CSNK1G1 (casein kinase 1 gamma 1): inhibitor; biochemical pActivity 5.86
- CSNK1G3 (casein kinase 1 gamma 3): inhibitor; biochemical pActivity 5.97
- CSNK2A1 (casein kinase 2 alpha 1): inhibitor; biochemical pActivity 7.95
- CSNK2A2 (casein kinase 2 alpha 2): inhibitor; biochemical pActivity 8.19
- CSNK2A3 (casein kinase 2 alpha 3): inhibitor; biochemical pActivity 7.95
- FLT3 (fms related receptor tyrosine kinase 3): inhibitor; biochemical pActivity 5.84
- GSK3A (glycogen synthase kinase 3 alpha): inhibitor; biochemical pActivity 6.67
- GSK3B (glycogen synthase kinase 3 beta): inhibitor; biochemical pActivity 6.53
- IARS1 (isoleucyl-tRNA synthetase 1): inhibitor; biochemical pActivity 5.73
- ILK (integrin linked kinase): inhibitor; biochemical pActivity 5.63
- JAK2 (Janus kinase 2): inhibitor; biochemical pActivity 6.11
- LATS1 (large tumor suppressor kinase 1): inhibitor; biochemical pActivity 5.97
- MAP2K1 (mitogen-activated protein kinase kinase 1): inhibitor; biochemical pActivity 6.02
- MAP2K2 (mitogen-activated protein kinase kinase 2): inhibitor; biochemical pActivity 5.79
- MAP2K5 (mitogen-activated protein kinase kinase 5): inhibitor; biochemical pActivity 6.29
- MAP4K1 (mitogen-activated protein kinase kinase kinase kinase 1): inhibitor; biochemical pActivity 6.27
- MAP4K2 (mitogen-activated protein kinase kinase kinase kinase 2): inhibitor; biochemical pActivity 6.92
- MAP4K3 (mitogen-activated protein kinase kinase kinase kinase 3): inhibitor; biochemical pActivity 6.21
- MAP4K5 (mitogen-activated protein kinase kinase kinase kinase 5): inhibitor; biochemical pActivity 6.55
- MAPK1 (mitogen-activated protein kinase 1): inhibitor; biochemical pActivity 5.99
- MARK2 (microtubule affinity regulating kinase 2): inhibitor; biochemical pActivity 6.2
- MARK3 (microtubule affinity regulating kinase 3): inhibitor; biochemical pActivity 6.33
- MARK4 (microtubule affinity regulating kinase 4): inhibitor; biochemical pActivity 6.44
- MELK (maternal embryonic leucine zipper kinase): inhibitor; biochemical pActivity 5.89
- MYLK3 (myosin light chain kinase 3): inhibitor; biochemical pActivity 6.42
- NUAK1 (NUAK family kinase 1): inhibitor; biochemical pActivity 7.59
- NUAK2 (NUAK family kinase 2): inhibitor; biochemical pActivity 6.42
- PAK4 (p21 (RAC1) activated kinase 4): inhibitor; biochemical pActivity 7.07
- PAK6 (p21 (RAC1) activated kinase 6): inhibitor; biochemical pActivity 5.88
- PDGFRB (platelet derived growth factor receptor beta): inhibitor; biochemical pActivity 5.85
- PHKG2 (phosphorylase kinase catalytic subunit gamma 2): inhibitor; biochemical pActivity 6.18
- PIK3CG (phosphatidylinositol-4,5-bisphosphate 3-kinase catalytic subunit gamma): inhibitor; biochemical pActivity 6.19
- PIM2 (Pim-2 proto-oncogene, serine/threonine kinase): inhibitor; biochemical pActivity 5.9
- PIM3 (Pim-3 proto-oncogene, serine/threonine kinase): inhibitor; biochemical pActivity 7.44
- PKN1 (protein kinase N1): inhibitor; biochemical pActivity 5.86
- PLK4 (polo like kinase 4): inhibitor; biochemical pActivity 6.11
- PRKAA1 (protein kinase AMP-activated catalytic subunit alpha 1): inhibitor; biochemical pActivity 6.09
- PRKAG1 (protein kinase AMP-activated non-catalytic subunit gamma 1): inhibitor; biochemical pActivity 6.2
- PRKAG2 (protein kinase AMP-activated non-catalytic subunit gamma 2): inhibitor; biochemical pActivity 6.3
- PRKCA (protein kinase C alpha): inhibitor; biochemical pActivity 6.39
- PRKCD (protein kinase C delta): inhibitor; biochemical pActivity 6.41
- PRKCQ (protein kinase C theta): inhibitor; biochemical pActivity 6.96
- PRKD2 (protein kinase D2): inhibitor; biochemical pActivity 6.44
- PRKD3 (protein kinase D3): inhibitor; biochemical pActivity 6.38
- PTK2 (protein tyrosine kinase 2): inhibitor; biochemical pActivity 6.34
- PTK2B (protein tyrosine kinase 2 beta): inhibitor; biochemical pActivity 8.11
- RET (ret proto-oncogene): inhibitor; biochemical pActivity 6.95
- RIOK2 (RIO kinase 2): inhibitor; biochemical pActivity 5.74
- ROCK1 (Rho associated coiled-coil containing protein kinase 1): inhibitor; biochemical pActivity 5.85
- RPS6KA1 (ribosomal protein S6 kinase A1): inhibitor; biochemical pActivity 5.84
- RPS6KA3 (ribosomal protein S6 kinase A3): inhibitor; biochemical pActivity 5.98
- RPS6KA4 (ribosomal protein S6 kinase A4): inhibitor; biochemical pActivity 6.59
- RPS6KA5 (ribosomal protein S6 kinase A5): inhibitor; biochemical pActivity 5.81
- RPS6KA6 (ribosomal protein S6 kinase A6): inhibitor; biochemical pActivity 6.32
- SIK2 (salt inducible kinase 2): inhibitor; biochemical pActivity 6.32
- SLK (STE20 like kinase): inhibitor; biochemical pActivity 6.7
- STK10 (serine/threonine kinase 10): inhibitor; biochemical pActivity 6.46
- STK11 (serine/threonine kinase 11): inhibitor; biochemical pActivity 6.6
- STK16 (serine/threonine kinase 16): inhibitor; biochemical pActivity 5.95
- STK3 (serine/threonine kinase 3): inhibitor; biochemical pActivity 6.42
- STK4 (serine/threonine kinase 4): inhibitor; biochemical pActivity 6.76
- SYK (spleen associated tyrosine kinase): inhibitor; biochemical pActivity 5.88
- TNIK (TRAF2 and NCK interacting kinase): inhibitor; biochemical pActivity 6.33
- ULK1 (unc-51 like autophagy activating kinase 1): inhibitor; biochemical pActivity 6.21
- ULK3 (unc-51 like kinase 3): inhibitor; biochemical pActivity 6.31

Compound: GS??K2181306A
